# 9+0 non-motile cilium (GO:0097731)

Organism: Mus musculus
Source: miEAA, GO Annotations indirect mature

microRNAs (34):
mmu-miR-1192, mmu-miR-124-3p, mmu-miR-125b-5p, mmu-miR-136-5p, mmu-miR-139-5p, mmu-miR-15a-5p, mmu-miR-181a-5p, mmu-miR-181b-5p, mmu-miR-181c-5p, mmu-miR-181d-5p, mmu-miR-1903, mmu-miR-1912-3p, mmu-miR-26a-5p, mmu-miR-301b-3p, mmu-miR-324-5p, mmu-miR-326-3p, mmu-miR-369-3p, mmu-miR-374b-5p, mmu-miR-377-3p, mmu-miR-425-5p, mmu-miR-466b-3p, mmu-miR-466c-3p, mmu-miR-466d-5p, mmu-miR-466h-5p, mmu-miR-466i-5p,
mmu-miR-466j, mmu-miR-466k, mmu-miR-466l-5p, mmu-miR-466m-5p, mmu-miR-466n-5p, mmu-miR-466p-3p, mmu-miR-495-3p, mmu-miR-5135, mmu-miR-669m-5p
